Disease: biliary atresia
Species: Homo sapiens
Database: Alliance of Genome Resources disease annotations
Description: A cholestasis characterized by blockage of the ducts that carry bile from the liver to the gallbladder.
Identifier: DOID:13608
Synonyms: atresia of bile duct; congenital biliary atresia; extrahepatic biliary atresia; Familial Extrahepatic Biliary Atresia; idiopathic extrahepatic biliary atresia
Parent terms: is a cholestasis; is a bile duct disease; is a Digestive System Abnormalities
Evidence codes: IAGP association of genotype and phenotype; IDA direct assay; IEA electronic annotation; IEP expression pattern

Associated genes (18):
- ADD3 (adducin 3): implicated via orthology, IEA based on add3a (Dre)
- ADIPOQ (adiponectin, C1Q and collagen domain containing): marker, IEP PMID:21356120
- CD14 (CD14 molecule): marker, IEP PMID:21172039
- CXCL8 (C-X-C motif chemokine ligand 8): marker, IEP PMID:24493287
- DLK1 (delta like non-canonical Notch ligand 1): marker, IEP PMID:14743499
- GGT1 (gamma-glutamyltransferase 1): marker, IEP PMID:29056230
- GLI2 (GLI family zinc finger 2): marker, IEP PMID:25746691
- ICAM1 (intercellular adhesion molecule 1): implicated, IAGP PMID:18401716
- IL18 (interleukin 18): marker, IEP PMID:10726686 | implicated, IAGP PMID:30059753
- MIR145 (microRNA 145): marker via orthology, IEA based on Mir145 (Rno) | marker, IEP PMID:28902846
- MIR155 (microRNA 155): marker, IEP PMID:27817193; IEP PMID:28355202
- PTEN (phosphatase and tensin homolog): marker, IEP PMID:25487473
- SHH (sonic hedgehog signaling molecule): marker, IEP PMID:25746691
- SOX17 (SRY-box transcription factor 17): implicated via orthology, IEA based on Sox17 (Mmu)
- SPINT1 (serine peptidase inhibitor, Kunitz type 1): marker, IEP PMID:21898507
- SPINT2 (serine peptidase inhibitor, Kunitz type 2): marker, IEP PMID:21898507
- SPP1 (secreted phosphoprotein 1): implicated, IDA PMID:15845635
- TGFB1 (transforming growth factor beta 1): marker, IEP PMID:30686515
